Organism: Xenopus tropicalis
Source: Gene Ontology annotations
Aspect: molecular function
Evidence codes: IBA biological aspect of ancestor

Genes annotated directly (1):
- prune1: enables, IBA

GO term: exopolyphosphatase activity
Catalysis of the reaction: polyphosphate(n) + H2O = polyphosphate(n-1) + phosphate.
Identifier: GO:0004309
Parent terms: is a pyrophosphatase activity
